Optic Atrophy 1
Homo sapiens, DisGeNET, all sources

UMLS: C0338508
Class: Disease or Syndrome

Score 0.3 or more (3):
OPA1, DNM1L, OPA3

Score 0.1 to 0.3 (2):
- MFN2 (mitofusin 2)
- MFN1 (mitofusin 1)

Score below 0.1, mostly text-mined (112):
CRMP1 UTRN DENR DAPK2 FIS1 OMA1 IMMT SIRT3 MED12 YME1L1 MFF FXN GSTM1 LEP NFE2L2 PPARG PRKAA1 PRKAA2 PRKAB1 SLC14A1 SSBP1 WFS1 PPARGC1A KIF1B DNM1L
ACO2 ACP3 AFM BCL2 BGLAP CEACAM1 BNIP3 BNIP3L CAPN1 CAST CAV1 CDH1 CDKN1A CNR2 COX8A CPOX CTRL CYC1 CYP1B1 DGKG ELAVL1 EPHB2 ERG GABPA GSTT1
H2AX HRES1 HES1 LAMP1 LCN2 MYC NDUFV2 NFE2L1 NOS3 NRF1 REG3A PKLR PLIN1 PLXNA2 PRKCA MAPK1 SDHA SLC5A1 SOD1 SPG7 CLDN5 TP53BP1 PHLDA2 VEGFA AKAP1
BECN1 CDK5R1 ASAP2 SQSTM1 COX5A MAD2L1BP KEAP1 TOMM70 OPTN YAP1 TOMM40 MRPS30 PAPOLA TPPP TREH PHB2 PDAP1 TUSC2 GABARAPL1 FGF21 CD274 ASAP1 TMED9 APTX MTPAP
PACC1 ADCK1 SEMA6A OPA4 TFB2M PINK1 MUL1 MAP1LC3B MCU CCDC50 PGAM5 OPA8
